Organism: Homo sapiens
Source: Enrichr library lncHUB lncRNA Co-Expression
Set type: genes whose expression correlates most with the named gene across public RNA-seq samples
Resource: https://amp.pharm.mssm.edu/lnchub/

Genes (100):
- AGO3 (argonaute RISC catalytic component 3)
- ANKAR (ankyrin and armadillo repeat containing)
- ANKRD36 (ankyrin repeat domain 36)
- ANKRD36B (ankyrin repeat domain 36B)
- ANKRD61 (ankyrin repeat domain 61)
- ARID1B (AT-rich interaction domain 1B)
- ARL17A (ARF like GTPase 17A)
- ARL17B (ARF like GTPase 17B)
- ATAD2B (ATPase family AAA domain containing 2B)
- ATAD5 (ATPase family AAA domain containing 5)
- ATP6V0A2 (ATPase H+ transporting V0 subunit a2)
- BIRC6 (baculoviral IAP repeat containing 6)
- BRWD3 (bromodomain and WD repeat domain containing 3)
- BTAF1 (B-TFIID TATA-box binding protein associated factor 1)
- BTBD18 (BTB domain containing 18)
- C11orf65 (chromosome 11 open reading frame 65)
- C6orf163 (chromosome 6 open reading frame 163)
- CASP8AP2 (caspase 8 associated protein 2)
- CELF1 (CUGBP Elav-like family member 1)
- CEP152 (centrosomal protein 152)
- CNTRL (centriolin)
- DDHD1 (DDHD domain containing 1)
- EBLN2 (endogenous Bornavirus like nucleoprotein 2)
- FAM186B (family with sequence similarity 186 member B)
- FANCM (FA complementation group M)
- GCNT7 (glucosaminyl (N-acetyl) transferase family member 7)
- HELB (DNA helicase B)
- HELZ (helicase with zinc finger)
- INO80D (INO80 complex subunit D)
- KANSL1 (KAT8 regulatory NSL complex subunit 1)
- KMT2C (lysine methyltransferase 2C)
- LCOR (ligand dependent nuclear receptor corepressor)
- LRRC37A (leucine rich repeat containing 37A)
- MDN1 (midasin AAA ATPase 1)
- MGA (MAX dimerization protein MGA)
- MIS18BP1 (MIS18 binding protein 1)
- MPHOSPH9 (M-phase phosphoprotein 9)
- MYSM1 (Myb like, SWIRM and MPN domains 1)
- N4BP2 (NEDD4 binding protein 2)
- NKTR (natural killer cell triggering receptor)
- NPIPB5 (nuclear pore complex interacting protein family member B5)
- NPIPB8 (nuclear pore complex interacting protein family member B8)
- NPIPB9 (nuclear pore complex interacting protein family member B9)
- NUTM2G (NUT family member 2G)
- OCLM
- OGT (O-linked N-acetylglucosamine (GlcNAc) transferase)
- PHIP (PHIP subunit of CUL4-Ring ligase complex)
- PIKFYVE (phosphoinositide kinase, FYVE-type zinc finger containing)
- POU5F2 (POU domain class 5, transcription factor 2)
- PRP4K (pre-mRNA processing factor kinase PRP4K)
- RBM12B (RNA binding motif protein 12B)
- RBM15 (RNA binding motif protein 15)
- RC3H1 (ring finger and CCCH-type domains 1)
- RIF1 (replication timing regulatory factor 1)
- RPAP2 (RNA polymerase II associated protein 2)
- RSKR (ribosomal protein S6 kinase related)
- S100PBP (S100P binding protein)
- SHPRH (SNF2 histone linker PHD RING helicase)
- SLC60A2 (solute carrier family 60 member 2)
- SMCHD1 (structural maintenance of chromosomes flexible hinge domain containing 1)
- SMG1 (SMG1 nonsense mediated mRNA decay associated PI3K related kinase)
- SPATA31G1 (SPATA31 subfamily G member 1)
- SPDYE1 (speedy/RINGO cell cycle regulator family member E1)
- SPDYE16 (speedy/RINGO cell cycle regulator family member E16)
- SPDYE2 (speedy/RINGO cell cycle regulator family member E2)
- SPDYE21 (speedy/RINGO cell cycle regulator family member E21)
- SPDYE2B (speedy/RINGO cell cycle regulator family member E2B)
- SPDYE5 (speedy/RINGO cell cycle regulator family member E5)
- SPDYE6 (speedy/RINGO cell cycle regulator family member E6)
- SPDYE8 (speedy/RINGO cell cycle regulator family member E8)
- SPDYE9 (speedy/RINGO cell cycle regulator family member E9)
- TAS2R13 (taste 2 receptor member 13)
- TAS2R19 (taste 2 receptor member 19)
- TAS2R43 (taste 2 receptor member 43)
- TAS2R46 (taste 2 receptor member 46)
- TMPPE (transmembrane protein with metallophosphoesterase domain)
- TNRC6B (trinucleotide repeat containing adaptor 6B)
- TSSK4 (testis specific serine kinase 4)
- TUT4 (terminal uridylyl transferase 4)
- TYW5 (tRNA-yW synthesizing protein 5)
- UBN2 (ubinuclein 2)
- USP34 (ubiquitin specific peptidase 34)
- VPS13C (vacuolar protein sorting 13 homolog C)
- ZBTB37 (zinc finger and BTB domain containing 37)
- ZC3HAV1 (zinc finger CCCH-type containing, antiviral 1)
- ZGRF1 (zinc finger GRF-type containing 1)
- ZNF141 (zinc finger protein 141)
- ZNF207 (zinc finger protein 207)
- ZNF26 (zinc finger protein 26)
- ZNF451 (zinc finger protein 451)
- ZNF460 (zinc finger protein 460)
- ZNF518A (zinc finger protein 518A)
- ZNF551 (zinc finger protein 551)
- ZNF573 (zinc finger protein 573)
- ZNF66 (zinc finger protein 66)
- ZNF724 (zinc finger protein 724)
- ZNF808 (zinc finger protein 808)
- ZNF81 (zinc finger protein 81)
- ZNF852 (zinc finger protein 852)
- ZRANB3 (zinc finger RANBP2-type containing 3)

Set: LINC00624
